Compounds and their targets, Probes & Drugs
Organism: Homo sapiens

PD225013: REP (covalent; biochemical pActivity 6.49)
PD234902: REP (covalent; biochemical pActivity 6.5)
PD234927: REP (covalent; biochemical pActivity 6.5)
PD235328: REP (covalent; biochemical pActivity 6.51)
PD168792: REP (covalent; biochemical pActivity 6.52)
PD234939: REP (covalent; biochemical pActivity 6.52; cellular pActivity 6.52)
PD168774: REP (covalent; biochemical pActivity 6.54)
PD168784: REP (covalent; biochemical pActivity 6.54)
PD234917: REP (covalent; biochemical pActivity 6.54)
PD168788: REP (covalent; biochemical pActivity 6.55)
PD225008: REP (covalent; biochemical pActivity 6.55)
PD168686: REP (covalent; biochemical pActivity 6.57)
PD224336: REP (covalent; biochemical pActivity 6.57; cellular pActivity 6.57)
PD168759: REP (covalent; biochemical pActivity 6.59)
PD168790: REP (covalent; biochemical pActivity 6.59)
PD234974: REP (covalent; biochemical pActivity 6.5; cellular pActivity 6.5)
PD168757: REP (covalent; biochemical pActivity 6.62)
PD225010: REP (covalent; biochemical pActivity 6.62)
PD235003: REP (covalent; biochemical pActivity 6.62; cellular pActivity 6.62)
PD235141: REP (covalent; biochemical pActivity 6.63)
PD235143: REP (covalent; biochemical pActivity 6.63)
PD168762: REP (covalent; biochemical pActivity 6.64)
PD225012: REP (covalent; biochemical pActivity 6.66)
PD234993: REP (covalent; biochemical pActivity 6.66; cellular pActivity 6.66)
MI-23: REP (covalent; biochemical pActivity 6.68)
PD168676: REP (covalent; biochemical pActivity 6.68)
PD235277: REP (covalent; biochemical pActivity 6.68)
PD168764: REP (covalent; biochemical pActivity 6.7)
PD234901: REP (covalent; biochemical pActivity 6.7)
PD168760: REP (covalent; biochemical pActivity 6.72)
PD168799: REP (covalent; biochemical pActivity 6.72)
PD168694: REP (covalent; biochemical pActivity 6.74)
PD168782: REP (covalent; biochemical pActivity 6.74)
PD235346: REP (covalent; biochemical pActivity 6.75)
PD234929: REP (covalent; biochemical pActivity 6.76)
PD234956: REP (covalent; biochemical pActivity 6.76; cellular pActivity 6.76)
PD234899: REP (covalent; biochemical pActivity 6.78)
PD168678: REP (covalent; biochemical pActivity 6.8)
PD168779: REP (covalent; biochemical pActivity 6.8)
PD140131: REP (covalent; biochemical pActivity 6.82)
